Peg-shaped teeth
Homo sapiens, DisGeNET, all sources

UMLS: C0266037
Class: Congenital Abnormality

Score 0.1 to 0.3 (17):
CDH1, CTNND1, DHODH, EDA, EVC, FGF3, MSX1, NFKBIA, TP63, RUSC2, MAN1B1, SATB2, TSPEAR, ALX4, NECTIN4, EDARADD, EVC2
